calcium channel complex
Danio rerio, Gene Ontology annotations

An ion channel complex through which calcium ions pass.

Identifier: GO:0034704
Parent terms: is a cation channel complex
Child terms with annotated genes: voltage-gated calcium channel complex (29); uniplex complex (5)
Aspect: cellular component
Evidence codes: IBA biological aspect of ancestor; IEA electronic annotation; ISS sequence or structural similarity

Genes annotated directly (3):
- mcu (mitochondrial calcium uniporter): part of, ISS
- micu1 (mitochondrial calcium uptake 1): part of, IEA
- ryr1b (ryanodine receptor 1b (skeletal)): part of, IBA

Further genes annotated to more specific terms (32):
- cachd1 (cache domain containing 1)
- cacna1aa (calcium voltage-gated channel subunit alpha1 Aa)
- cacna1ab (calcium voltage-gated channel subunit alpha1 Ab)
- cacna1ba (calcium voltage-gated channel subunit alpha1 Ba)
- cacna1bb (calcium voltage-gated channel subunit alpha1 Bb)
- cacna1c (calcium voltage-gated channel subunit alpha1 C)
- cacna1da (calcium voltage-gated channel subunit alpha1 Da)
- cacna1db (calcium voltage-gated channel subunit alpha1 Db)
- cacna1ea (calcium voltage-gated channel subunit alpha1 Ea)
- cacna1eb (calcium voltage-gated channel subunit alpha1 Eb)
- cacna1fa (calcium voltage-gated channel subunit alpha1 Fa)
- cacna1fb (calcium voltage-gated channel subunit alpha1 Fb)
- cacna1g (calcium voltage-gated channel subunit alpha1 G)
- cacna1ha (calcium voltage-gated channel subunit alpha1 Ha)
- cacna1hb (calcium voltage-gated channel subunit alpha1 Hb)
- cacna1ia (calcium voltage-gated channel subunit alpha1 Ia)
- cacna1ib (calcium voltage-gated channel subunit alpha1 Ib)
- cacna1sa (calcium voltage-gated channel subunit alpha1 Sa)
- cacna2d2b (calcium voltage-gated channel auxiliary subunit alpha2delta 2b)
- cacna2d3a (calcium voltage-gated channel auxiliary subunit alpha2delta 3a)
- cacnb1 (calcium voltage-gated channel auxiliary subunit beta 1)
- cacnb2a (calcium voltage-gated channel auxiliary subunit beta 2a)
- cacnb2b (calcium voltage-gated channel auxiliary subunit beta 2b)
- cacnb3a (calcium voltage-gated channel auxiliary subunit beta 3a)
- cacnb3b (calcium voltage-gated channel auxiliary subunit beta 3b)
- cacng1b (calcium voltage-gated channel auxiliary subunit gamma 1b)
- cacng4b (calcium voltage-gated channel auxiliary subunit gamma 4b)
- cacng6b (calcium voltage-gated channel auxiliary subunit gamma 6b)
- micu2 (mitochondrial calcium uptake 2)
- smdt1a (single-pass membrane protein with aspartate-rich tail 1a)
- smdt1b (single-pass membrane protein with aspartate-rich tail 1b)
- stac3 (SH3 and cysteine rich domain 3)
